Transcription factor: TBX1 (T-box transcription factor 1)
Species: Homo sapiens
Database: ChEA3 tissue library, circulatory
Content: genes co-expressed with the factor in samples of this tissue

Co-expressed genes (300):
MYRIP TAMALIN EMCN HOXA11 ADCY4 RNASE1 CRACDL PRICKLE1 GOLGA7B PURG INKA1 RPL10 KLHL13 LDB2 NUDT14 TSPAN18 HOMER3 FAM78A EIF3F ZNF521 RPS3 RPS8 JAG2 RPL3 BFSP1
GPR146 AIF1L GRIK5 MEX3A CPNE5 CRTAC1 FLI1 TRAF7 ADAMTS18 F11R CLEC14A PBX2 SOX18 GATA3 CCDC88C RGS12 C17orf58 ZNF496 KIF26A TIE1 SOX4 SLC5A10 EIF3L RPL15 NXN
CALCRL HOXA2 NYNRIN ZSCAN16 EFCC1 ERG HOXD4 EFNB2 WSCD1 BEX4 WWTR1 HOXA9 DIPK1B BCAM KLHL4 RAMP2 TCN2 RFK HOXA10 PRCP TRIM5 BEND7 HHEX CEP68 CYYR1
REC8 UBE2R2 ELK3 HOXA5 INPP5D CRIP2 LYL1 GDPD5 ITGA10 MARCKSL1 PROCR NHSL2 PALMD PECAM1 FCGRT NAXE CPLX1 CAVIN2 DEGS2 ARAP3 BLMH MAP3K11 MDFI RGL2 EEF1A1P29
SLC67A1-AS ARVCF RPL13A SHE PRPSAP1 EEF1A1P22 THSD1 HIP1R NOP53 EEF1A1P33 C1QTNF5 TLE2 VIP AC009336.19 TMEM44 FAM174B ALDH1A2 NPR1 USHBP1 BMP6 LPCAT2 AQP5 DEAF1 MAPRE2 ECSCR
NINL PIK3C2B MTMR10 GS1-184P14.2 ZCCHC3 ARRB1 SOX13 FAM43A SDHAF2 DMTN RAB15 YPEL1 EPHB4 ANP32A MTA1 DAB2IP PLAAT3 FBLIM1 CCM2L HIP1 MDK MID2 NRROS ZNF711 EEF1A1P4
NOS3 EEF1A1P12 EPAS1 HOXA10-HOXA9 BMX MTUS1 RPL36A-HNRNPH2 ZNF467 DELE1 AGBL5 EEF1A1P24 RPL14 MTMR9LP MAML3 SHROOM2 SIPA1 RPL13P12 CTBP2 ORAI2 ESAM LRRC70 TMCC3 EBF4 GIPC3 JCAD
PARVB ZFTA RTL10 TLE3 MANSC1 ADAMTS7P1 NEIL1 ADGRG6 TRIM47 ZNF358 MMRN2 RPS15AP5 EEF1A1P38 RP11-553P9.1 TMC7 RPL5P27 WWC3 PRKCH CYTH2 DGLUCY MMP15 VIM ITGB4 RPL7P26 RPL10P1
PGGHG COL18A1 DYRK1B ZCCHC18 BANF1P3 NFATC1 PACS2 EEF1A1P13 NARF GDF3 MIMS3P RP11-144C15.2 TAOK2 FGD5 FRMD4B EEF1A1P25 RP11-183G22.1 AP000281.1 RP5-1057J7.1 RP11-296A18.5 TSPAN5 RPL29P12 SLC5A2 RP11-475C16.1 LAP3P2
NR2F2 AC016894.1 THEM6 RPL29P3 ST8SIA6 RPL5P18 RPS28 KCTD12 SEMA6C RPL9P7 PRKAR1B CCNJL SPNS2 SLC25A29 NOA1 IRF6 RP11-159H3.1 LATS2 RPL23A RP4-595K12.1 MYO5C TMEM255B RPL5P9 MMP28 RPL3P7
MTA3 MAGED2 DLL1 RPSAP45 GIMAP1 RPL12P15 RP11-10D7.5 CCNJ RPS6 AC000089.3 RP11-435I10.4 YJU2B CMIP RPL23AP63 EEF1A1P19 NNAT ST13 RPS2P48 PLCG1 C1orf226 PIR ING4 RP11-146N23.1 IL3RA MAGEH1
RPL12P19 RPS2P35 BRD3 INO80B-WBP1 RPS4XP22 RP11-342F17.1 CSNK2A2 U82695.9 CHKB SHC2 DDAH2 RALGAPA2 GNG11 VPS51 DNAJC18 PPP1R14BP2 OSBP2 RPL4P3 GPR162 PRXL2A HDAC7 HNRNPA1P34 RPL10AP6 TPT1P12 USP48
